Organism: Homo sapiens
Source: Harmonizome dataset HuGE Navigator Gene-Phenotype Associations
Set type: phenotype
Association: gene-phenotype associations by automated GWAS curation
Measurement: genetic association by text-mining

Genes (20):
IL6 HSPA1B HBB MYLK F5 NOS2 G6PD ABO F2 HFE FCGR3B APOL1 FCGR2A CKM MYH9 HBA1 AMPD1 HP ACTN3 ACE

Gene list: Sickle Cell Trait
